short-chain carboxylesterase activity
Mus musculus, Gene Ontology annotations

Catalysis of the reaction: a carboxylic ester + H2O = an alcohol + a carboxylic anion, where the carboxylic chain has 8 or fewer carbon atoms.

Identifier: GO:0034338
Parent terms: is a carboxylic ester hydrolase activity
Child terms with annotated genes: acetylesterase activity (6)
Aspect: molecular function
Evidence codes: IBA biological aspect of ancestor

Genes annotated directly (1):
- Abhd15 (abhydrolase domain containing 15): enables, IBA

Further genes annotated to more specific terms (6):
Lipc, Cel, Siae, Abhd2, Abhd3, Aadac
